Organism: Homo sapiens
Source: Gene Ontology annotations
Aspect: molecular function
Evidence codes: IDA direct assay

Genes annotated directly (2):
- MFSD2B (MFSD2 lysolipid transporter B, sphingolipid): enables, IDA PMID:29045386
- SPNS2 (SPNS lysolipid transporter 2, sphingosine-1-phosphate): enables, IDA PMID:21084291

Further genes annotated to more specific terms (6):
ABCA1, ABCA2, ABCB1, ATP10A, ATP10B, ATP10D

GO term: sphingolipid intramembrane carrier activity
Enables the directed movement of sphingolipids into, out of or within a cell, or between cells. Sphingolipids are a class of lipids containing the long-chain amine diol sphingosine or a closely related base (a sphingoid).
Identifier: GO:0046624
Parent terms: is a intramembrane lipid carrier activity
Child terms with annotated genes: sphingolipid floppase activity (3); glycosylceramide flippase activity (3)
